severe combined immunodeficiency, autosomal recessive, T cell-negative, B cell-negative, NK cell-positive
Xenopus tropicalis, Alliance of Genome Resources disease annotations

A severe combined immunodeficiency characterized by being T cell-negative, B cell-negative and natural killer cell-positive and that has material basis in mutation in the RAG1 and RAG2 genes on chromosome 11p12.

Identifier: DOID:0090013
Synonyms: ATYPICAL SEVERE COMBINED IMMUNODEFICIENCY DUE TO COMPLETE RAG1/2 DEFICIENCY; SCID due to complete RAG1-2 deficiency; SCID, T Cell-Negative, B Cell-Negative, NK Cell-Positive; severe combined immunodeficiency, B cell-negative; severe combined immunodeficiency disease, autosomal, T cell-negative, B cell-negative, NK cell-positive; severe combined immunodeficiency due to complete RAG1-2 deficiency
Parent terms: is a autosomal recessive disease; is a severe combined immunodeficiency
Evidence codes: IEA electronic annotation

Associated genes (3):
- rag2 (recombination activating gene 2): implicated via orthology, IEA based on RAG2 (Hsa), Rag2 (Mmu)
- prkdc (protein kinase, DNA-activated, catalytic subunit): implicated via orthology, IEA based on Prkdc (Mmu)
- rag1 (recombination activating gene 1): implicated via orthology, IEA based on RAG1 (Hsa)
